Organism: Homo sapiens
Source: DisGeNET, all sources
Class: Neoplastic Process

Score below 0.1, mostly text-mined (25):
TP53, AFP, EGFR, PDPN, APEX1, BAX, BCL2, CD34, CTNNB1, ENO2, ERBB2, KIT, KPNA2, CD99, FSCN1, SOX2, SOX11, TEAD1, TSC2, TFPI2, HMGA2, GDF3, SMUG1, IGHV1-12, TUBE1

Disease: Teratoma, Malignant
UMLS: C0334520
